# stearic acid

Organism: Homo sapiens
Source: Harmonizome dataset CTD Gene-Chemical Interactions
Set type: chemical
Association: gene-chemical associations by manual literature curation
Measurement: association by literature curation

A C18 straight-chain saturated fatty acid component of many animal and vegetable lipids. As well as in the diet, it is used in hardening soaps, softening plastics and in making cosmetics, candles and plastics. (Chemical Entities of Biological Interest Ontology, CHEBI_28842)

Genes (14):
- IL1B (interleukin 1 beta)
- EDN1 (endothelin 1)
- PPARG (peroxisome proliferator activated receptor gamma)
- FOXO1 (forkhead box O1)
- AKT1 (AKT serine/threonine kinase 1)
- CASP3 (caspase 3)
- PPARA (peroxisome proliferator activated receptor alpha)
- CAT (catalase)
- PTGS2 (prostaglandin-endoperoxide synthase 2)
- ALB (albumin)
- CASP7 (caspase 7)
- RELA (RELA proto-oncogene, NF-kB subunit)
- TNF (tumor necrosis factor)
- SOD1 (superoxide dismutase 1)

Link: http://ctdbase.org/detail.go?type=chem&acc=C031183
